DrugBank Drug Targets
Organism: Homo sapiens
Source: Harmonizome
Sets of proteins targeted by drugs by manual literature curation

## Saxagliptin
Genes: ABCC1, DPP4, SLC22A8, SLCO4C1

## E2012
Genes: APH1A, PSENEN

## Diphenylacetic Acid
A monocarboxylic acid that is acetic acid where the methyl hydrogens have been replaced by two phenyl groups respectively. (Chemical Entities of Biological Interest Ontology, CHEBI_41967)
Genes: CTSB

## Isoniazid
Genes: CYP2A6, CYP2C8, CYP2E1, NAT2

## AZD2563
Genes: MAOA

## Hexylcaine
Genes: SCN10A, SCN5A

## 5-(2,6-dichlorophenyl)-2-[(2,4-difluorophenyl)sulfanyl]-6H-pyrimido[1,6-b]pyridazin-6-one
Genes: MAPK14

## SPP 301
Genes: EDNRA

## 3-Methylphenylalanine
Genes: CTSB

## Pregnenolone
Genes: SLC10A6, SULT2B1

## Pipotiazine
Genes: ALB, DRD1, DRD2, HTR1A, HTR2A, SLC22A1

## Nafarelin
Genes: GNRHR, GNRHR2

## Tasosartan
Genes: AGTR1, AGTR2

## Topotecan
A pyranoindolizinoquinoline used as an antineoplastic agent. It is a derivative of camptothecin and works by binding to the topoisomerase I-DNA complex and preventing religation of these 328 single strand breaks. (Chemical Entities of Biological Interest Ontology, CHEBI_63632)
Genes: ABCG2, TOP1, TOP1MT

## rhIGFBP-3
Genes: IGF1R

## CZEN 002
Genes: MC1R

## Cilazapril
Genes: ACE, SLC15A1, SLC15A2

## SLV 308
Genes: DRD2, DRD3, DRD4, HTR1A

## Geldanamycin
A 19-membered macrocyle incorporating a benzoquinone ring and a lactam functionality. it is an ansamycin antibiotic and thus shows antimicrobial activity against many gram-positive and some gram-negative bacteria. (Chemical Entities of Biological Interest Ontology, CHEBI_5292)
Genes: HSP90AA1, HSP90AB1

## 3-(4-nitrophenyl)-1H-pyrazole
Genes: HPGDS

## Fleroxacin
Genes: TOP2A

## Dazoxiben
Genes: TBXAS1

## GUANOSINE-2',3'-O-METHYLIDENEPHOSPHONATE
Genes: PNP

## 4-Sulfonamide-[4-(Thiomethylaminobutane)]Benzamide
Genes: CA2

## Oprelvekin
Genes: IL11RA

## Candoxatril
The 2,3-dihydro-1H-inden-5-yl ester of the active enantiomer of candoxatrilat. Candoxatril is an orally active prodrug of candoxatrilat, a potent neutral endopeptidase (NEP, neprilysin) inhibitor used in the treatment of chronic heart failure. (Chemical Entities of Biological Interest Ontology, CHEBI_3353)
Genes: ACE, MME

## Biopterin
A pterin derivative that consists of pterin bearing amino, oxo and 1,2-dihydroxypropyl substituents at positions 2, 4 and 6 respectively. The parent of the class of biopterins. (Chemical Entities of Biological Interest Ontology, CHEBI_15373)
Genes: DHFR, PTS, SPR

## 681323
Genes: IL1B, IL6, TNF

## 2-Cyclopropylmethylenepropanal
Genes: REN

## (1Z)-4-(4-FLUOROPHENYL)-2-METHYLIDENEBUTAN-1-IMINE
Genes: MAOB

